microRNA set: positive regulation of molecular function (GO:0044093)
Species: Mus musculus
Database: miEAA, GO Annotations indirect mature

microRNAs (8):
- mmu-miR-9-5p
- mmu-miR-200a-3p
- mmu-miR-680
- mmu-miR-324-3p
- mmu-miR-690
- mmu-miR-185-5p
- mmu-miR-434-3p
- mmu-miR-203-5p
